PMC3287565-1752-0509-5-S3-S10-S1.pdf-28-SGK3 SGK3
Homo sapiens, Enrichr library Rummagene kinases

Study: PMC3287565
Set type: gene sets mined from supplementary tables of open-access papers
Resource: https://rummagene.com/

Genes (49):
SOD1, SNX1, SIN3A, SOCS5, SMAD3, SMC3, SKAP1, SHCBP1, SMARCA2, SMARCE1, NHERF1, SIAH2, SOCS3, SNRNP200, SIGMAR1, SLC25A20, SNURF, SLC16A4, SMARCD2, SLPI, SLC6A8, SHC1, SNRPB2, SH2B1, SMARCC2,
SNX3, SKP1, SLC2A1, SLC1A1, SNRPA1, SNRPN, SLIT2, SLC16A1, SOD2, SH3D19, SIGIRR, SMC2, SMC4, SLC7A7, SMS, SNRPF, SKIL, SLC22A5, SLC9A7, SMARCA4, SLC3A2, SNRPG, SNRPGP15, SMARCC1
